ferrous iron binding
Danio rerio, Gene Ontology annotations

Binding to a ferrous iron ion, Fe(II).

Identifier: GO:0008198
Parent terms: is a iron ion binding
Aspect: molecular function
Evidence codes: IBA biological aspect of ancestor; IDA direct assay; IEA electronic annotation; ISS sequence or structural similarity; NAS non-traceable author statement

Genes annotated directly (5):
- guca1ab.1 (guanylate cyclase activator 1Ab.1): enables, IDA PMID:29172459
- haao (3-hydroxyanthranilate 3,4-dioxygenase): enables, ISS; IEA
- cdo1 (cysteine dioxygenase, type I): enables, ISS; IBA; IEA
- hif1an (hypoxia inducible factor 1 subunit alpha inhibitor): enables, ISS
- bco1 (beta-carotene oxygenase 1): enables, NAS PMID:12668631

Genes annotated directly: enables, IBA (5):
alkbh2, egln1a, egln1b, egln3, iscub
